Organism: Candida dubliniensis CD36
Source: Gene Ontology annotations
Aspect: biological process
Evidence codes: IEA electronic annotation

Genes annotated directly (1):
- MCI4 (Mci4p): acts upstream of or within, IEA

Further genes annotated to more specific terms (9):
CD36_08120, CD36_27600, CD36_35150, CD36_63395, CD36_64885, CD36_73570, CD36_81460, COX13, CYC1

GO term: respiratory electron transport chain
A process in which a series of electron carriers operate together to transfer electrons from donors such as NADH and FADH2 to any of several different terminal electron acceptors to generate a transmembrane electrochemical gradient.
Identifier: GO:0022904
Synonyms: electron transfer
Parent terms: is a electron transport chain; part of cellular respiration
Child terms with annotated genes: aerobic electron transport chain (7); ATP synthesis coupled electron transport (9)
